# congenital stationary night blindness 1G

Organism: Rattus norvegicus
Source: Alliance of Genome Resources disease annotations
Evidence codes: IEA electronic annotation

A congenital stationary night blindness characterized by autosomal recessive inheritance that has material basis in homozygous mutation in the GNAT1 gene on chromosome 3p21.

Associated genes (1):
- Gnat1 (G protein subunit alpha transducin 1): implicated via orthology, IEA based on GNAT1 (Hsa)

Identifier: DOID:0110714
Synonyms: congenital stationary night blindness type 1G; CSNB1G
Parent terms: is a congenital stationary night blindness; is a autosomal recessive disease
